Gene list: LINC01142
Species: Homo sapiens
Database: Enrichr library lncHUB lncRNA Co-Expression
Set type: genes whose expression correlates most with the named gene across public RNA-seq samples
Resource: https://amp.pharm.mssm.edu/lnchub/

Genes (100):
CNBD1, P3H3, C1orf54, SCARA5, MXRA8, CD14, DCN, CD209, HSPA12B, MEPE, TYROBP, GPX8, LYVE1, S1PR2, RCN3, PRRX1, LPAR1, SIGLEC1, SNX21, RTL3, EMP3, COL6A1, HRC, MYRFL, OLFML2B,
OLFML3, MMP2, ADAP2, CD163L1, COL3A1, COL1A2, FKBP7, MS4A4A, FOLR2, BGN, AIF1, DPT, FCGR1A, DMP1, TWIST1, ADAMTS2, CMKLR1, CD248, FBN1, P3H1, JDP2, C1QC, COL6A2, COPZ2, PLPP7,
CNPY4, TIPE2, C1QB, COL5A1, LRRC15, CALHM2, BGLAP, MARCO, CERCAM, GLIPR1L2, SP7, IBSP, MRC2, TWIST2, CCN5, IFITM5, RNASE1, FAP, TEX29, C1QTNF2, LY96, PLEKHO1, MEDAG, EVA1B, PDGFRB,
C17orf58, C1QTNF5, PCOLCE, METRNL, C1QA, HTRA3, EBF1, BMP1, OR4C16, RNASE6, CMTM3, COL5A3, ANGPTL2, LOXL1, SERPINH1, PLAC9, FCGR1BP, MMP9, COL16A1, RAB3IL1, TMEM119, COL5A2, ABCA9, LGALS1, HHIPL1
